Organism: Homo sapiens
Source: miEAA, miRTarBase mature

microRNAs (36):
- hsa-miR-1268a
- hsa-miR-1268b
- hsa-miR-142-3p
- hsa-miR-150-5p
- hsa-miR-17-3p
- hsa-miR-193b-3p
- hsa-miR-1976
- hsa-miR-203a-3p
- hsa-miR-214-5p
- hsa-miR-218-5p
- hsa-miR-24-3p
- hsa-miR-3652
- hsa-miR-371b-5p
- hsa-miR-375-3p
- hsa-miR-4284
- hsa-miR-4430
- hsa-miR-4486
- hsa-miR-4505
- hsa-miR-4722-3p
- hsa-miR-505-3p
- hsa-miR-5193
- hsa-miR-5196-3p
- hsa-miR-5787
- hsa-miR-585-3p
- hsa-miR-647
- hsa-miR-6514-3p
- hsa-miR-660-3p
- hsa-miR-6727-3p
- hsa-miR-6747-3p
- hsa-miR-6811-3p
- hsa-miR-6821-5p
- hsa-miR-6828-5p
- hsa-miR-6842-3p
- hsa-miR-6847-3p
- hsa-miR-7977
- hsa-miR-92a-3p

microRNA set: PRKCA
